Organism: Homo sapiens
Source: ChEA3 tissue library, other lower GI
Content: genes co-expressed with the factor in samples of this tissue

Co-expressed genes (300):
CTC-339O9.2, NPAP1P4, REXO1L2P, RP11-382F24.1, KRT16P4, MTND4P22, KRT16P6, FEZF2, CHRDL1, IGFBP1, MTND6P11, EPYC, SKOR2, CH507-236L23.4, IL33R, HSD11B1, WNT1, CNR1, CSHL1, USP17L16P, SP8, MTCO2P5, RGCC, ZFHX3, RP11-506K19.2,
CDCP2, CRLF1, ERVV-2, ABI3BP, LRRC15, PRG2, PRL, DUX4L16, SLC4A1APP2, PF4, RP11-1033H12.3, CH507-145C22.2, PCDH20, LL0XNC01-73E8.1, RP11-294C11.10, RP11-697E23.1, RP11-441A11.1, MAPRE1P3, XAGE2, RP11-51L5.4, DUX4L28, RP11-767C6.1, TUBB4BP4, CSH1, CAB39L,
PAPPA2, RP11-618M23.1, LMOD3, GALNT15, WNT10B, AC023128.2, OR10AA1P, TAFA4, CTC-311G1.2, E2F3P1, FRG2JP, SERPINB2, THEM7P, PHOSPHO1, HBA1, REXO1L12P, RP11-49P4.7, PPP1R10P1, FCGR3B, RP11-582E3.5, RP11-62G11.1, NEK4P2, RP11-728D14.6, ECM1P2, PRUNE2,
GH2, LACTBL1, PCED1CP, AC007383.6, RP11-231C14.5, CTD-3093B17.2, STUM, ANKRD30BL, ISM2, CCER1, KRT14, PSG8, PGBD4P6, OR8B3, OR8D2, FCGR1CP, IFI44L, GOLGA5P1, TRBV21OR9-2, HCG4P8, OR52E6, RP11-676B18.2, ERVV-1, HBB, RP11-321E2.5,
PRSS38, RP11-263I1.1, RP11-307I2.1, RP11-241I20.4, SAPCD2P3, ABLIM2, KDR, RP11-297K7.1, IPO8P1, MTCO2P33, RP11-276H19.4, TUBB8P4, PPBP, PSG3, RP11-560G2.2, CRH, DCN, GAS1, CICP23, ATP13A3, FAM90A14, CTD-2269E23.2, CFH, DDX39AP1, PLXNA4,
CYP19A1, RP11-169D4.4, TREML2, AC005741.2, AC093850.1, RP11-395M19.1, GH1, RP11-646D13.1, CXCR2, SIPA1L2, RP11-301G23.1, LPL, MMRN1, RP11-170L9.1, AKR1C5P, CXCR1, CTC-327F10.1, PRLR, ST3GAL5, KATNBL1P1, IFIT3, RP11-758M4.3, PTGES3P5, KRTAP13-1, SERPINA3,
AIFM1P1, KALRN, RP11-90P16.1, WBP1LP8, IGFBP3, TPT1P11, SPEM2, FCGR2C, MSR1, RP11-142I2.1, HM190170.1, AC018634.9, WBP1LP1, RP11-379K17.2, TIMP3, LRRC34P1, FNDC9, RP11-296L22.7, MTND4P5, RP11-59E19.3, CSH2, TMIGD3, RP11-197P3.1, SPRR2C, CSNK1A1L,
PSG2, RP11-432M8.2, RP11-432M8.5, RARRES2P3, CTD-2275D10.2, RPL17P37, FCGR3A, C5orf47, SIGLEC7, TRBV14, CICP17, ADAMTS5, ELOA3P, TEX13B, COX5AP2, MTCO1P23, RP3-406C18.1, PZP, RFPL4AP3, AKIRIN1P2, IRS2, DUX4L32, MRGPRD, RP11-21I4.2, ALAS2,
CTB-60E11.11, OR52B3P, SPATA31E3P, OR13C6P, ATP5MC1P7, RP11-503I22.2, MRPS11P1, RP11-216M21.9, RP11-128A6.3, FAM89A, RP11-510M2.4, TAGAP, RP11-91K8.2, COL4A4, OFD1P7Y, ATP5PBP6, SIGLEC1, LUM, RP11-583F24.4, PHB1P14, CTD-2007F2.1, AHCYP3, CDRT15P5, MTCYBP8, AC138645.1,
BSNDP4, CTD-2616J11.15, DEFT1P, KRT127P, KRTAP12-4, MTCO1P52, MTCO1P56, MTCYBP15, MTND4LP10, RP11-362I1.2, RP11-5P18.11, RP11-776A13.4, RP4-668E10.2, RP5-901A4.5, RP6-29D12.2, RPL39P31, RP11-578F21.4, RP11-58O3.1, RP11-805L22.1, RP11-393N21.1, MTCO2P23, EFEMP1, KIF2B, RP11-822P1.1, CTB-147N14.7,
CYP2C44, RP11-273P3.1, RP11-556I14.3, USP9YP26, ZCCHC13, ZNF971P, RP11-960H2.1, RP11-603B13.1, RP11-115P21.1, SIGLEC29P, MTCO3P5, AC135999.2, RP1-31B8.1, MTND2P33, RP11-1281K21.9, RP11-633G11.1, CD163, HBM, SERPINA13P, AC138517.5, ARAFP2, VN1R8P, IGLVV-66, MTCO1P47, KRTAP19-4,
OR4D7P, SCARA5, TNFRSF11B, GLUL, TBC1D3P4, CARD18, MAGEB1, ATP5MGP7, RP11-554D14.1, RP11-368N21.1, RP11-361A23.2, CRYGB, RP11-629O19.1, RP1-272E8.2, RP11-486E2.1, RP11-713P14.1, STON1-GTF2A1L, OR5M2P, RP11-168J5.2, RP13-324D24.1, SIGLEC21P, HBA2, RPL12P43, FLT1, PIEZO1P2

Transcription factor: SCRT2 (scratch family transcriptional repressor 2)
